Organism: Xenopus laevis
Source: Alliance of Genome Resources disease annotations
Evidence codes: IEA electronic annotation

Associated genes (1):
- trip13.L (thyroid hormone receptor interactor 13 L homeolog): implicated via orthology, IEA based on TRIP13 (Hsa)

Disease: mosaic variegated aneuploidy syndrome 3
A mosaic variegated aneuploidy syndrome that has material basis in homozygous mutation in the TRIP13 gene on chromosome 5p15 that results in no detectable TRIP13 protein.
Identifier: DOID:0080689
Synonyms: MVA3
Parent terms: is a autosomal recessive disease; is a mosaic variegated aneuploidy syndrome
